Organism: Homo sapiens
Source: Enrichr library DisGeNET
Set type: genes associated with a disease
Resource: https://www.disgenet.org

Genes (29):
ACE, BCL10, BCL2, BCL2L1, CCR7, CDKN2A, CDKN2D, CTSK, CTSZ, CXCL8, EBI3, EGF, F2R, F9, IL23A, IL6, MALT1, MGMT, MT-CO1, MT-CO2, MUC1, NOS2, ODC1, PTGS1, PTGS2,
REG1A, TNF, TREM1, UCN

Gene list: gastritis h pylori
